Organism: Nakaseomyces glabratus CBS 138
Source: Gene Ontology annotations
Aspect: molecular function
Evidence codes: IEA electronic annotation

Genes annotated directly (1):
- CAGL0L09625g: enables, IEA

GO term: sterol binding
Binding to a sterol, a steroid containing a hydroxy group in the 3 position, closely related to cholestan-3-ol.
Identifier: GO:0032934
Parent terms: is a steroid binding
